# acne

Organism: Homo sapiens
Source: Harmonizome dataset DISEASES Text-mining Gene-Disease Association Evidence Scores
Set type: disease
Association: gene-disease associations from automated text-mining of biomedical literature
Measurement: association by text-mining

A chronic disorder of the pilosebaceous apparatus associated with an increase in sebum secretion. It is characterized by open comedones (blackheads), closed comedones (whiteheads), and pustular nodules. The cause is unknown, but heredity and age are predisposing factors. (Experimental Factor Ontology, EFO_0003894)

Genes (90):
SHBG, AARS1, OVOL1, PSTPIP1, DEFB4A, NCSTN, SULT2A1, SESN3, PSENEN, SMNDC1, DGAT1, TLR2, IGF1, ASIP, NPS, FOXO1, CASS4, AR, RNASE7, APH1A, HACL2, KRT75, IL1A, SOD2, TRIP10,
PLIN1, FGFR2, HSD17B3, IL17RC, MMP1, CCNE1, POLB, FLNA, NLRC4, PPARA, MEFV, INS, ZMYND10, GGN, FLAD1, RD3, CXCL8, MMP13, CAT, KLK5, SULT1E1, RORC, AIM2, NLRP3, TIMP2,
TAC1, SERPINA2, FES, PDSS1, PSEN1, GNB1, TNF, DEFB1, SPINK5, MVK, PPP4C, TLR6, MMP9, CD2, S100A7, XPO1, IL1B, MMP2, POMC, APOA1, MRAP, IL4R, ADSL, WAPL, RALA,
PRL, SOS1, GPX5, SERPINA6, SPG7, GPX4, HSD17B1P1, LTF, TLR1, SREBF1, GPX1, CD209, NAGPA, NDUFS7, ANPEP
